Positional foot deformity
Homo sapiens, Human Phenotype Ontology gene annotations

A foot deformity resulting due to an abnormality affecting the muscle and soft tissue. In contrast if the bones of the foot are affected the term structural foot deformity applies.

Identifier: HP:0005656
Parent terms: is a Abnormal foot morphology
Child terms with annotated genes: Talipes (500)
Further genes annotated only to more specific terms: 497

Genes with this phenotype in their diseases (7):
- AHDC1 (AT-hook DNA binding motif containing 1): AHDC1-related intellectual disability - obstructive sleep apnea - mild dysmorphism syndrome (OMIM:615829, 1/4)
- ATAD3A (ATPase family AAA domain containing 3A): Ocular anomalies-axonal neuropathy-developmental delay syndrome (ORPHA:496790, occasional)
- DLAT (dihydrolipoamide S-acetyltransferase): Pyruvate dehydrogenase E2 deficiency (ORPHA:79244, frequent)
- FA2H (fatty acid 2-hydroxylase): Autosomal recessive spastic paraplegia type 35 (ORPHA:171629, occasional)
- FILIP1 (filamin A interacting protein 1): neuromuscular disorder, congenital, with dysmorphic facies (OMIM:620775, 2/2)
- KANSL1 (KAT8 regulatory NSL complex subunit 1): Koolen-de Vries syndrome (OMIM:610443, frequent)
- WARS2 (tryptophanyl tRNA synthetase 2, mitochondrial): WARS2-related combined oxidative phosphorylation defect (ORPHA:572798, occasional)
